# retinitis pigmentosa 88

Organism: Xenopus tropicalis
Source: Alliance of Genome Resources disease annotations
Evidence codes: IEA electronic annotation

A retinitis pigmentosa characterized by night blindness and constriction of peripheral visual fields, with mildly reduced visual acuity that has material basis in homozygous or compound heterozygous mutation in the RP1L1 gene on chromosome 8p23.1.

Associated genes (1):
- rp1l1 (retinitis pigmentosa 1 like 1): implicated via orthology, IEA based on RP1L1 (Hsa)

Identifier: DOID:0112145
Synonyms: RP88
Parent terms: is a autosomal recessive disease; is a retinitis pigmentosa
